Organism: Homo sapiens
Source: Harmonizome dataset HMDB Metabolites of Enzymes
Set type: metabolite
Association: protein-metabolite associations by manual literature curation
Measurement: association by literature curation

Genes (34):
MOGAT3, MTTP, CEL, SLC27A1, LPL, PNLIP, APOA1, DGAT2, PNPLA4, LIPC, CPT2, MOGAT1, CPT1B, APOC3, P4HB, LIPF, APOA4, LIPA, PNPLA3, CETP, LIPG, CES1, PLB1, PNLIPRP2, DGAT1,
PNLIPRP1, CPT1A, APOB, MOGAT2, APOE, APOA5, CD36, LIPE, MGLL

Set: TG(16:0/22:1(13Z)/18:4(6Z,9Z,12Z,15Z))
Link: http://www.hmdb.ca/metabolites/HMDB44215
